1,4-alpha-glucan branching enzyme activity
Caenorhabditis elegans, Gene Ontology annotations

Catalysis of the transfer of a segment of a (1->4)-alpha-D-glucan chain to a primary hydroxyl group in a similar glucan chain.

Identifier: GO:0003844
Synonyms: 1,4-alpha-D-glucan:1,4-alpha-D-glucan 6-alpha-D-(1,4-alpha-D-glucano)-transferase activity; 1,4-glucan-6-(1,4-glucano)-transferase activity
Parent terms: is a hexosyltransferase activity
Aspect: molecular function
Evidence codes: IBA biological aspect of ancestor; IEA electronic annotation

Genes annotated directly (1):
- T04A8.7 (1,4-alpha-glucan branching enzyme): enables, IEA; IBA
